# chemosensory sensory organ

Organism: Drosophila melanogaster
Source: FlyEnrichr library Anatomy GeneRIF Predicted zscore
Set type: genes predicted for the term from their co-expression with genes already linked to it

Genes (12):
dally, drl, ed, fz, hbs, hh, hth, Inx2, Inx3, nmo, noc, shg
